GO term: protein insertion into mitochondrial inner membrane from matrix
Species: Candida albicans SC5314
Database: Gene Ontology annotations
Description: The process in which a protein is incorporated into the mitochondrial inner membrane from the matrix side. This includes membrane insertion of newly synthesized mitochondrially-encoded proteins, and insertion of nuclear-encoded proteins after their import into the mitochondrial matrix.
Identifier: GO:0032979
Synonyms: insertion of proteins into the mitochondrial membrane from the inner side; protein insertion into mitochondrial inner membrane from matrix side; protein insertion into mitochondrial membrane from inner side
Parent terms: is a inner mitochondrial membrane organization; is a protein insertion into mitochondrial membrane
Aspect: biological process
Evidence codes: IBA biological aspect of ancestor

Genes annotated directly: involved in, IBA (4):
- CAALFM_C504620CA (membrane insertase)
- CAALFM_C701600WA (membrane insertase)
- CAALFM_CR05970CA (bifunctional AAA family ATPase chaperone/translocase)
- CAALFM_C306050CA (uncharacterized protein)
